PD231303
Homo sapiens, Probes & Drugs

Targets (5):
- GAA (alpha glucosidase): biochemical pActivity 4.35
- L3MBTL1 (L3MBTL histone methyl-lysine binding protein 1): biochemical pActivity 4.5
- MAPT (microtubule associated protein tau): biochemical pActivity 4.95
- POLB (DNA polymerase beta): biochemical pActivity 4.65
- RORC (RAR related orphan receptor C): biochemical pActivity 6.7
